GO term: cellular response to calcium ion
Species: Xenopus tropicalis
Database: Gene Ontology annotations
Description: Any process that results in a change in state or activity of a cell (in terms of movement, secretion, enzyme production, gene expression, etc.) as a result of a calcium ion stimulus.
Identifier: GO:0071277
Synonyms: cellular response to Ca2+ ion
Parent terms: is a response to calcium ion; is a cellular response to metal ion
Aspect: biological process
Evidence codes: IBA biological aspect of ancestor; IEA electronic annotation; ISS sequence or structural similarity

Genes annotated directly (6):
- cpne1 (copine I): acts upstream of or within, IEA | involved in, IBA
- cpne2 (copine II): acts upstream of or within, IEA | involved in, IBA
- cpne3 (copine III): acts upstream of or within, IEA | involved in, IBA
- rasa4 (RAS p21 protein activator 4): acts upstream of or within, IEA
- rasal1 (RAS protein activator like 1 (GAP1 like)): acts upstream of or within, IEA
- slc25a24 (solute carrier family 25 member 24): acts upstream of or within, ISS

Genes annotated directly: involved in, IBA (6):
- adgrv1 (adhesion G protein-coupled receptor V1)
- cpne8 (copine VIII)
- cpne9 (copine family member IX)
- cpne4 (copine IV)
- cpne5 (copine V)
- cpne7 (copine VII)
